Organism: Rattus norvegicus
Source: Rat Genome Database disease ontology annotations
Evidence codes: ISO sequence orthology

Genes annotated directly (1):
- Ammecr1 (AMMECR nuclear protein 1): ISO from OMIM; ISO from ClinVar PMID:25741868

Disease: midface hypoplasia, hearing impairment, elliptocytosis, and nephrocalcinosis
A syndrome characterized by midface hypoplasia, hearing impairment, elliptocytosis, and nephrocalcinosis that has material basis in hemizygous mutation in the AMMECR1 gene on chromosome Xq23.
Identifier: DOID:0111859
Synonyms: AMMECR1-RELATED CONDITION; MFHIEN
Parent terms: is a X-linked recessive disease; is a nephrocalcinosis; is a syndrome; is a hereditary elliptocytosis; is a Hearing Loss; is a Craniofacial Abnormalities
